# Aortic Rupture

Organism: Mus musculus
Source: Rat Genome Database disease ontology annotations
Evidence codes: IMP mutant phenotype; ISO sequence orthology

The tearing or bursting of the wall along any portion of the AORTA, such as thoracic or abdominal. It may result from the rupture of an aneurysm or it may be due to TRAUMA.

Genes annotated directly (7):
- Mmp2 (matrix metallopeptidase 2): ISO from CTD PMID:18178469
- Vkorc1 (vitamin K epoxide reductase complex, subunit 1): ISO from CTD PMID:16549638
- Mmp9 (matrix metallopeptidase 9): ISO from CTD PMID:18178469
- Edn2 (endothelin 2): ISO PMID:11947982
- Atp7a (ATPase, copper transporting, alpha polypeptide): ISO from CTD PMID:2346371
- Fbn1 (fibrillin 1): ISO from CTD PMID:18178469
- Npr1 (natriuretic peptide receptor 1): IMP PMID:9405681

Identifier: DOID:9004080
Synonyms: Aortic Ruptures; Ruptured Aortic Aneurysm; Ruptured Aortic Aneurysms
Parent terms: is a aortic aneurysm; is a Ruptured Aneurysm; is a Rupture
